# Mouse 19 Pax6

Organism: Mus musculus
Source: Enrichr library Allen Brain Atlas 10x scRNA 2021
Set type: marker genes of a cell type
Resource: https://portal.brain-map.org/

Up-regulated or higher (45):
- 2810001G20Rik (RIKEN cDNA 2810001G20 gene)
- Cacng4 (calcium channel, voltage-dependent, gamma subunit 4)
- Chd6 (chromodomain helicase DNA binding protein 6)
- Chrna7 (cholinergic receptor, nicotinic, alpha polypeptide 7)
- Enox2 (ecto-NOX disulfide-thiol exchanger 2)
- Erbin (Erbb2 interacting protein)
- Fam110b (family with sequence similarity 110, member B)
- Fut8 (fucosyltransferase 8)
- Gfpt1 (glutamine fructose-6-phosphate transaminase 1)
- Gng4 (guanine nucleotide binding protein (G protein), gamma 4)
- Hmbox1 (homeobox containing 1)
- Homer2 (homer scaffolding protein 2)
- Idh3b (isocitrate dehydrogenase 3 (NAD+) beta)
- Igsf11 (immunoglobulin superfamily, member 11)
- Inpp4b (inositol polyphosphate-4-phosphatase, type II)
- Itsn1 (intersectin 1 (SH3 domain protein 1A))
- Kctd12 (potassium channel tetramerisation domain containing 12)
- Lrp8 (low density lipoprotein receptor-related protein 8, apolipoprotein e receptor)
- Manea (mannosidase, endo-alpha)
- Mpdz (multiple PDZ domain crumbs cell polarity complex component)
- Mrpl13 (mitochondrial ribosomal protein L13)
- Mrpl45 (mitochondrial ribosomal protein L45)
- Mrpl52 (mitochondrial ribosomal protein L52)
- Mylk (myosin, light polypeptide kinase)
- Ndufa11 (NADH:ubiquinone oxidoreductase subunit A11)
- Ngrn (neugrin, neurite outgrowth associated)
- Nxpe3 (neurexophilin and PC-esterase domain family, member 3)
- Pag1 (phosphoprotein associated with glycosphingolipid microdomains 1)
- Pip5k1b (phosphatidylinositol-4-phosphate 5-kinase, type 1 beta)
- Plppr1 (phospholipid phosphatase related 1)
- Rab10os (RAB10, member RAS oncogene family, opposite strand)
- Rbm4b (RNA binding motif protein 4B)
- Rbmx (RNA binding motif protein, X chromosome)
- Rgs8 (regulator of G-protein signaling 8)
- Smarca1 (SNF2 related chromatin remodeling ATPase 1)
- Sorcs2 (sortilin-related VPS10 domain containing receptor 2)
- Srgap1 (SLIT-ROBO Rho GTPase activating protein 1)
- Tbl1x (transducin beta like 1 X-linked)
- Trim62 (tripartite motif-containing 62)
- Tspan12 (tetraspanin 12)
- U2af1 (U2 small nuclear ribonucleoprotein auxiliary factor (U2AF) 1)
- Ubr5 (ubiquitin protein ligase E3 component n-recognin 5)
- Ubxn2a (UBX domain protein 2A)
- Vldlr (very low density lipoprotein receptor)
- Zhx3 (zinc fingers and homeoboxes 3)

Down-regulated or lower (27):
- Agbl4 (ATP/GTP binding protein-like 4)
- B230209E15Rik (RIKEN cDNA B230209E15 gene)
- Bmerb1 (bMERB domain containing 1)
- Cacna1a (calcium channel, voltage-dependent, P/Q type, alpha 1A subunit)
- Cacna2d1 (calcium channel, voltage-dependent, alpha2/delta subunit 1)
- Caln1 (calneuron 1)
- Dgki (diacylglycerol kinase, iota)
- Dpp10 (dipeptidylpeptidase 10)
- Gabra1 (gamma-aminobutyric acid type A receptor subunit alpha 1)
- Gria3 (glutamate receptor, ionotropic, AMPA3 (alpha 3))
- Grm7 (glutamate receptor, metabotropic 7)
- Grm8 (glutamate receptor, metabotropic 8)
- Hcn1 (hyperpolarization activated cyclic nucleotide gated potassium channel 1)
- Kcnb2 (potassium voltage gated channel, Shab-related subfamily, member 2)
- Kcnma1 (potassium large conductance calcium-activated channel, subfamily M, alpha member 1)
- Mal2 (mal, T cell differentiation protein 2)
- Mbnl2 (muscleblind like splicing factor 2)
- Mpped1 (metallophosphoesterase domain containing 1)
- Opcml (opioid binding protein/cell adhesion molecule-like)
- Pde4b (phosphodiesterase 4B, cAMP specific)
- Gda (guanine deaminase)
- Smim48 (small integral membrane protein 48)
- Sv2b (synaptic vesicle glycoprotein 2b)
- Tenm2 (teneurin transmembrane protein 2)
- Thrb (thyroid hormone receptor beta)
- Tspan13 (tetraspanin 13)
- Vsnl1 (visinin-like 1)
